muscle cell of abdominal 7 dorsal acute muscle 3
Drosophila melanogaster, Alliance of Genome Resources curated wild-type expression

Any muscle cell (FBbt:00005074) that is part of some abdominal 7 dorsal acute muscle 3 (FBbt:00058716).

Identifier: FBbt:00000912
Synonyms: A7 DA3 cell
Parent terms: is a muscle cell of A1-7 dorsal acute muscle 3; is a abdominal 7 dorsal acute muscle cell; part of abdominal 7 dorsal acute muscle 3

Genes expressed here (1):
- mtSSB (mitochondrial single stranded DNA-binding protein): (larval stage, protein expression) PMID:1460464
